isoleucine biosynthesis
Saccharomyces cerevisiae, YeastCyc, ConsensusPathDB

Genes (6):
BAT1, BAT2, ILV2, ILV3, ILV5, ILV6
